# sinoatrial node

Organism: Mus musculus
Source: Alliance of Genome Resources curated wild-type expression
Aspect: anatomical structure

Genes expressed here (19):
- Cpne5 (copine V): (TS28, immunohistochemistry) PMID:31284824; (TS24, immunohistochemistry) PMID:31284824
- Gja1 (gap junction protein, alpha 1): (TS17, immunohistochemistry) PMID:22683331
- Hcn4 (hyperpolarization-activated, cyclic nucleotide-gated K+ 4): (TS17, RNA in situ) PMID:19166829; (TS19, RNA in situ) PMID:19166829; 15 more
- Igfbp5 (insulin-like growth factor binding protein 5): (TS28, immunohistochemistry) PMID:31284824; (TS24, immunohistochemistry) PMID:31284824; 1 more
- Isl1 (ISL1 transcription factor, LIM/homeodomain): (TS21, RNA in situ) PMID:23455426; (TS21, knock-in reporter) PMID:23906961; 5 more
- Meis1 (Meis homeobox 1): (TS28, immunohistochemistry) PMID:39691060; (TS28, knock-in reporter) PMID:39691060; 1 more
- Meis2 (Meis homeobox 2): (TS28, immunohistochemistry) PMID:39691060
- Ntm (neurotrimin): (TS27, RNA in situ) PMID:31284824
- Pdpn (podoplanin): (TS21, immunohistochemistry) PMID:17441204; (TS23, immunohistochemistry) PMID:17441204
- Rgs6 (regulator of G-protein signaling 6): (TS24, immunohistochemistry) PMID:31284824
- Shox2 (SHOX homeobox 2): (TS20, RNA in situ) PMID:19166829; (TS20, RNA in situ) PMID:20457925; 7 more
- Slc8a1 (solute carrier family 8 (sodium/calcium exchanger), member 1): (TS28, RNA in situ) PMID:12502569
- Smoc2 (SPARC related modular calcium binding 2): (TS28, immunohistochemistry) PMID:31284824; (TS27, immunohistochemistry) PMID:31284824; 1 more
- Tbx18 (T-box18): (TS19, immunohistochemistry) PMID:23455426
- Tbx3 (T-box 3): (TS21, RNA in situ) PMID:20457925; (TS19, RNA in situ) PMID:21454626; 3 more
- Tek (TEK receptor tyrosine kinase): (TS20, RNA in situ) PMID:1630810
- Tpcn1 (two pore channel 1): (TS28, RT-PCR) PMID:19557428
- Tpcn2 (two pore segment channel 2): (TS28, RT-PCR) PMID:19557428
- Wt1 (WT1 transcription factor): (TS21, immunohistochemistry) PMID:29791840

Identifier: EMAPA:35772
Parent terms: part of sinus venosus; part of impulse conducting system
